Organism: Mus musculus
Source: DIANA-TarBase v9

Targets supported by HITS-CLIP (3):
- Wasl (WASP like actin nucleation promoting factor)
- Ap1m2 (adaptor protein complex AP-1, mu 2 subunit)
- Lars2 (leucyl-tRNA synthetase, mitochondrial)

microRNA: mmu-miR-377-3p
